Gene set: Infestation (lice, mites)
Species: Homo sapiens
Database: Enrichr library PheWeb 2019
Set type: genes mapped to variants associated with a trait
Resource: http://pheweb.sph.umich.edu/

Genes (17):
ADRA1B, CALCOCO1, CCER1, CYP2C8, DAPP1, GABRB3, PCDH15, PDS5B, PPP1R1B, PPP2R2C, SAMD5, SLC39A10, SPACA7, SQOR, TMEM26, TRDMT1, VIM
